Organism: Homo sapiens
Source: DSigDB
Evidence: approved drug, PubChem bioassay activity

Targets (13):
- CHRNB4 (cholinergic receptor nicotinic beta 4 subunit): Ki 0.26 uM; EC50 0.29 uM; Ki 0.4 uM; IC50 0.43 uM
- CHRNG (cholinergic receptor nicotinic gamma subunit): Ki 6.27 uM
- CHRNB3 (cholinergic receptor nicotinic beta 3 subunit): IC50 0.0848 uM; EC50 0.127 uM
- CHRNA3 (cholinergic receptor nicotinic alpha 3 subunit): IC50 0.045 uM; IC50 0.0848 uM; EC50 0.127 uM; Ki 0.26 uM
- CHRND (cholinergic receptor nicotinic delta subunit): Ki 6.27 uM
- CHRNA5 (cholinergic receptor nicotinic alpha 5 subunit): EC50 30.0 uM
- CHRNA6 (cholinergic receptor nicotinic alpha 6 subunit): IC50 0.0848 uM; EC50 0.127 uM
- CHRNA4 (cholinergic receptor nicotinic alpha 4 subunit): Ki 0.00105 uM; IC50 0.0012 uM; Ki 0.0015 uM; Ki 0.0016 uM
- CYP2A6 (cytochrome P450 family 2 subfamily A member 6): Ki 4.4 uM
- CHRNB1 (cholinergic receptor nicotinic beta 1 subunit): Ki 6.27 uM
- CHRNA7 (cholinergic receptor nicotinic alpha 7 subunit): Kd 0.00106 uM; Ki 0.63 uM; Ki 1.0 uM; Ki 1.02329 uM
- CHRNB2 (cholinergic receptor nicotinic beta 2 subunit): Ki 0.00105 uM; IC50 0.0012 uM; Ki 0.0015 uM; Ki 0.0016 uM
- CHRNA1 (cholinergic receptor nicotinic alpha 1 subunit): Ki 6.27 uM; IC50 21.0 uM

Compound: nicotine
